# Ribosomal protein

Organism: Homo sapiens
Source: Human Protein Atlas

Genes (172):
RPS24 MRPS18B RPS12 MRPL36 RPL36 MRPL53 MRPS15 RPS19 PTCD3 RPS14 MRPS17 MRPS24 RPL34 RPS18 RPS3 FAU RPS6KL1 MRPL33 RPS26 RPL24 RPL14 AURKAIP1 RPL10L MRPS22 MRPL4
RPL35A RPL38 RPLP2 MRPS10 MRPL50 RPL41 MRPL1 MRPL46 RPL8 MRPL40 RPS27L RPL6 MRPL52 MRPL10 MRPL55 MRPS26 RPL36AL MRPS25 RPL28 RPS17 MRPL41 RPS16 RPS6 MRPL32 MRPL54
RPL18 RPL7A RPL32 RPL26 MRPS9 MRPS16 RPL23 CHCHD1 MRPL43 MRPS35 MRPS18C RPS25 RPL27 RPS4X RPLP1 RPL39L RPL3L MRPL34 RPS13 MRPL15 RPL22 RPS15 MRPS5 RPS23 RPL39
MRPS34 RPL37 RPL15 RPL36A MRPS23 RPL22L1 RPS3A MRPS33 MRPL58 MRPL2 RPS15A MRPL38 RPS5 RPS9 RPS27A RPS27 RPL31 MRPL51 MRPS21 MRPL21 MRPL27 RPL27A RPS2 MRPS11 RPL7L1
RPS4Y1 GADD45GIP1 RPS4Y2 RPL23A RPLP0 MRPS28 RPL30 RPS7 RPL11 UBA52 MRPL16 RPL26L1 MRPL23 MRPL22 MRPL39 MRPS12 MRPS6 MRPS2 RPL21 RPS29 MRPL12 MRPS31 MRPL37 RPL10A RPSA
MRPL48 MRPL57 RPL5 MRPL14 RPL18A RPS11 RPS10 RPL7 MRPL3 RACK1 DAP3 MRPL17 MRPS14 RPL13 RPL3 MRPL44 RPS20 MRPL42 RPL19 MRPS27 RPL10 RPL4 MRPL11 RPL29 MRPL30
MRPL24 RPL12 MRPL18 MRPS30 RPS28 MRPS7 MRPL20 MRPS18A RPL35 MRPL19 MRPL28 MRPL49 MRPL13 RPL17 RPL13A RPS21 MRPL9 MRPL35 MRPL47 RPL37A RPS8 RPL9
